mastocytosis
Mus musculus, Rat Genome Database disease ontology annotations

A heterogenous group of disorders characterized by the abnormal increase of MAST CELLS in only the skin (MASTOCYTOSIS, CUTANEOUS), in extracutaneous tissues involving multiple organs (MASTOCYTOSIS, SYSTEMIC), or in solid tumors (MASTOCYTOMA).

Identifier: DOID:350
Synonyms: Mast Cell Disease; Mast-Cell Diseases; mast cell hyperplasia; Mastocytoses
Parent terms: is a skin disease; is a Connective Tissue Neoplasms; is a leukocyte disease
Child terms with annotated genes: systemic mastocytosis (3); cutaneous mastocytosis (2)
Evidence codes: IAGP association of genotype and phenotype; IDA direct assay; IMP mutant phenotype; ISO sequence orthology

Genes annotated directly (6):
- Il4ra (interleukin 4 receptor, alpha): IMP PMID:23149659
- Il5ra (interleukin 5 receptor, alpha): ISO PMID:21762978
- Il2rb (interleukin 2 receptor, beta chain): IDA PMID:21301182
- Il13 (interleukin 13): ISO PMID:19178408
- Foxf1 (forkhead box F1): ISO from CTD PMID:18421012
- Kit (Kit proto-oncogene receptor tyrosine kinase): IAGP from MouseDO; ISO from CTD; ISO from OMIM; 3 more

Further genes annotated to more specific terms (3):
- Hmox1 (heme oxygenase 1)
- Kitl (kit ligand)
- Asxl1 (ASXL transcriptional regulator 1)
